BDNF
Homo sapiens, Harmonizome dataset Pathway Commons Protein-Protein Interactions

brain-derived neurotrophic factor. The protein encoded by this gene is a member of the nerve growth factor family. It is induced by cortical neurons, and is necessary for survival of striatal neurons in the brain. Expression of this gene is reduced in both Alzheimer's and Huntington disease patients. This gene may play a role in the regulation of stress response and in the biology of mood disorders. Multiple transcript variants encoding distinct isoforms have been described for this gene. [provided by RefSeq, Jan 2009] (NCBI Entrez Gene Database, 627)

Link: http://www.ncbi.nlm.nih.gov/gene/627
Set type: interacting protein
Association: protein-protein associations from low-throughput or high-throughput protein-protein interaction data
Measurement: association by data aggregation

Genes (52):
ADAM17, AGO3, APP, CADPS2, CASP6, CDC42, CDH2, CHEK2, CPE, CRK, CRKL, CTNNA1, CTNNB1, CTNND1, DYNLT1, EHD4, ELAVL1, ESR1, F11R, FRS2, FRS3, GAB1, GRB2, INPP5K, JUNB,
MAPK10, MAPK8, MAPK9, MBTPS1, MMP3, MMP7, NCAM1, NOS3, NTF3, NTF4, NTRK2, PLCG1, PLG, PTPN11, RAC1, RAP1A, RAP1B, RASA1, RIT1, RIT2, SHC1, SHC2, SHC3, SORT1, SOS1,
STAT3, TP53
